Transcription factor: Bhlhe41 (basic helix-loop-helix family, member e41)
Species: Mus musculus
Database: DoRothEA, low-confidence levels D and E
Confidence scale: A (highest, curated) to E (lowest, predicted from motifs or co-expression)

Confidence E, negative mode of regulation (353):
2310022A10Rik, 6430548M08Rik, Acox1, Adam15, Adam28, Aff3, Agtrap, Aida, Aldh6a1, Alg1, Ankmy2, Apex1, Apln, Arfgef2, Arhgap12, Arhgef6, Arl4c, Armcx1, Armcx6, Atoh8, Atp6v1g1, Atp6v1h, AW549877, B3galnt1, B4galnt3,
Bax, BC024978, Bex4, Bex6, Bhlhe40, Bloc1s1, Brdt, Brox, Cacna2d4, Cadm1, Camk1, Capn10, Capn6, Cbx6, Ccar1, Ccdc170, Ccdc8, Ccl28, Ccnd1, Ccnt1, Ccsap, Cd27, Cd83, Cdk14, Cdk20,
Cdk7, Celf6, Chaf1a, Chic1, Clcn5, Cln3, Cnppd1, Cnr1, Col4a3, Col4a4, Col8a2, Commd4, Copg2, Coq4, Crabp2, Crb3, Cry2, Csrp1, Cstb, Cul5, Cx3cr1, Cxxc5, Cyth3, Dbp, Dclk2,
Dctn4, Ddit3, Ddit4l, Dennd2a, Dennd6a, Depdc1a, Dhps, Dkk3, Dnajc16, Dolk, Drc3, Dusp1, Dvl2, Eef1akmt2, Efhb, Eif4g1, Emc2, Eme1, Epb41l1, Erp29, Esr1, Etv1, Fabp9, Fam107a, Fam117a,
Fam13a, Fam184a, Fam3a, Fas, Fcrl5, Fdx2, Fgl2, Fndc3a, Foxm1, Frem1, Frmd4a, Frmd6, Fut1, Fzd8, Gaa, Galns, Gigyf2, Glb1l, Glod4, Gnb2, Gnptg, Gns, Gpnmb, Gramd1b, Gsap,
Gtf2h1, Gxylt2, H2-DMb1, H2-DMb2, H2-Oa, Hacl2, Hapstr1, Hdac5, Hdac9, Hexa, Hlf, Hnrnpa3, Hnrnpd, Hoxc5, Hoxd11, Hps5, Hspbap1, Ifi44l, Igf2r, Ilf3, Iqsec1, Irf2bp2, Irf4, Itga4, Itgax,
Itgbl1, Itm2b, Itm2c, Jun, Kat5, Kcnu1, Kdm4c, Klf15, Klhl12, Klhl13, Klhl6, Lactb2, Lamp1, Lats2, Lcn10, Lcn6, Lefty1, Lefty2, Lgals3, Lin52, Lnpk, Lpxn, Ltap1, Lypd1, Lzts2,
Macc1, Maged1, Maged2, Malrd1, Manba, Mapk3, Marchf8, Marcks, Marf1, Marveld1, Mcoln1, Med13l, Med28, Mef2c, Micos13, Minar1, Mlh1, Mllt3, Morc2a, Morc2b, Moxd1, Mrpl27, Mrps2, Mtm1, Myoz3,
Nadk, Nfatc2, Niban1, Npy1r, Nr1d1, Nr1d2, Nr3c2, Nthl1, Ntmt1, Nubpl, Nudcd3, Nup188, Nxpe3, Ogdhl, Osbpl8, Osgep, Pacs1, Pak1, Pced1b, Pcnx2, Pde5a, Pdgfb, Pdk1, Per3, Pet117,
Pfn2, Phf20l1, Phf3, Pias4, Picalm, Pierce1, Pip4k2c, Pkn1, Plbd2, Pld3, Pld4, Pld6, Plekha2, Pou2af1, Ppcs, Ppp1r3c, Prdm5, Prom1, Psme3ip1, Ptbp1, Ptch1, Qtrt1, Rab30, Rab3gap2, Rab5a,
Rad9a, Rassf2, Rbm15, Rc3h2, Rcan3, Relb, Retreg2, Rgl1, Rhbdf1, Rhno1, Ric1, Rnf146, Robo1, Rragb, Rragd, Rsad2, Rspry1, Sae1, Samhd1, Sbno1, Scpep1, Sdf4, Sdhaf4, Sema3c, Sema4c,
Sertad2, Sgce, Sgo1, Sirt1, Slc13a3, Slc15a4, Slc18b1, Slc25a32, Slc33a1, Slc35f6, Slc61a1, Snrpa, Sorl1, Spred3, Sspn, St6galnac5, Stk17b, Stx4a, Sub1, Supt16, Supv3l1, Taf6l, Tagap, Tagap1, Tbc1d12,
Tbc1d32, Tdg, Tex12, Tgfb2, Timm13, Tmc6, Tmem116, Tmem117, Tmem258, Tnfaip3, Tnpo2, Tob1, Tom1, Tom1l2, Trappc2l, Trim55, Tsc1, Tsc2, Tsr3, Tulp3, Uap1l1, Ubap2, Ube2b, Ube2e2, Ube4b,
Ufsp2, Ugt1a1, Uqcc6, Uqcrc2, Ushbp1, Usp28, Usp32, Usp9x, Vezt, Vps26a, Vps33a, Washc2, Wdr62, Wdr81, Wwp2, Xkr9, Ykt6, Zc3h11a, Zc3h18, Zfp280b, Zfp292, Zfp395, Zfp512, Zfp706, Zfp827,
Zfyve26, Zmynd12, Zmynd15
